iModulon: IS-elements iModulon
Species: Pseudomonas syringae pv. tomato DC3000
Database: iModulonDB, dataset modulome
Function: transposases, ptrB
Category: Genomic
Method: independent component analysis of an RNA expression compendium
Expression variance explained: 0.22%

Member genes:
- PSPTO_0097: DUF1127 domain-containing protein [Function unknown]
- PSPTO_0137: TIGR02444 family protein [Function unknown]
- PSPTO_0142: hypothetical protein
- PSPTO_0269: biopolymer transporter ExbD [Intracellular trafficking, secretion, and vesicular transport]
- PSPTO_RS01570: phage tail tape measure protein [Cell cycle control, cell division, chromosome partitioning]
- PSPTO_0320: hypothetical protein
- PSPTO_RS02635: DUF1534 domain-containing protein
- PSPTO_0780: IS5-like element ISPssy family transposase [Replication, recombination and repair]
- PSPTO_0834: alcohol dehydrogenase catalytic domain-containing protein [Energy production and conversion]
- PSPTO_0844: IS5-like element ISPssy family transposase [Replication, recombination and repair]
- PSPTO_0902: IS5-like element ISPssy family transposase [Replication, recombination and repair]
- PSPTO_0903: IS5-like element ISPssy family transposase [Replication, recombination and repair]
- PSPTO_0928: helix-turn-helix transcriptional regulator [Transcription]
- PSPTO_RS05590: IS5 family transposase [Replication, recombination and repair]
- PSPTO_1188: IS5-like element ISPssy family transposase [Replication, recombination and repair]
- PSPTO_1221: LysE family translocator [Amino acid transport and metabolism]
- PSPTO_RS06490: RHS repeat protein [Cell wall/membrane/envelope biogenesis]
- PSPTO_1229: IS5-like element ISPssy family transposase [Replication, recombination and repair]
- PSPTO_1310: IS5-like element ISPssy family transposase [Replication, recombination and repair]
- PSPTO_1315: IS5-like element ISPssy family transposase [Replication, recombination and repair]
- PSPTO_1417: glycine zipper 2TM domain-containing protein [Function unknown]
- PSPTO_RS07630: hypothetical protein
- PSPTO_RS08865: DUF1534 domain-containing protein
- PSPTO_1786: pirin family protein [Function unknown]
- PSPTO_2010: IS5-like element ISPssy family transposase [Replication, recombination and repair]
- PSPTO_2057: ribonuclease E inhibitor RraB [Function unknown]
- PSPTO_2083: hypothetical protein
- PSPTO_RS11010: hypothetical protein
- PSPTO_2234: IS5-like element ISPssy family transposase [Replication, recombination and repair]
- PSPTO_RS11625: hypothetical protein [Cell wall/membrane/envelope biogenesis]
- PSPTO_2318: hypothetical protein
- PSPTO_2324: IS5-like element ISPssy family transposase [Replication, recombination and repair]
- PSPTO_2328: IS5-like element ISPssy family transposase [Replication, recombination and repair]
- PSPTO_2390: DUF4145 domain-containing protein [Function unknown]
- PSPTO_RS12425: hypothetical protein
- PSPTO_2432: IS5-like element ISPssy family transposase [Replication, recombination and repair]
- PSPTO_2457: hypothetical protein [Intracellular trafficking, secretion, and vesicular transport]
- PSPTO_2458: DUF1851 domain-containing protein [Function unknown]
- PSPTO_2515: DUF3833 domain-containing protein [Cell wall/membrane/envelope biogenesis]
- PSPTO_2541: IS5-like element ISPssy family transposase [Replication, recombination and repair]
- PSPTO_2836: IS5-like element ISPssy family transposase [Replication, recombination and repair]
- PSPTO_2887: IS5-like element ISPssy family transposase [Replication, recombination and repair]
- PSPTO_RS15510: hypothetical protein
- PSPTO_3167: hypothetical protein
- PSPTO_3208: IS5-like element ISPssy family transposase [Replication, recombination and repair]
- PSPTO_RS16620: hypothetical protein
- PSPTO_RS30005: hypothetical protein [Intracellular trafficking, secretion, and vesicular transport]
- PSPTO_RS16645: hypothetical protein
- PSPTO_RS16650: SMI1/KNR4 family protein
- PSPTO_RS16710: SMI1/KNR4 family protein [Function unknown]
- PSPTO_3337: hypothetical protein [Function unknown]
- PSPTO_3419: TraR/DksA family transcriptional regulator [Signal transduction mechanisms]
- PSPTO_3731: IS5-like element ISPssy family transposase [Replication, recombination and repair]
- PSPTO_3820: DUF1285 domain-containing protein [Function unknown]
- PSPTO_3963: IS5-like element ISPssy family transposase [Replication, recombination and repair]
- ruvC (PSPTO_3979): crossover junction endodeoxyribonuclease RuvC [Replication, recombination and repair]
- PSPTO_4152: IS5-like element ISPssy family transposase [Replication, recombination and repair]
- PSPTO_4253: IS5-like element ISPssy family transposase [Replication, recombination and repair]
- hopE1 (PSPTO_4331): type III effector
- PSPTO_4347: IS5-like element ISPssy family transposase [Replication, recombination and repair]
- sodB (PSPTO_4363): superoxide dismutase [Fe] [Energy production and conversion]
- lptC (PSPTO_4450): LPS export ABC transporter periplasmic protein LptC [Function unknown]
- PSPTO_RS23455: hypothetical protein
- PSPTO_4580: hypothetical protein
- PSPTO_4596: IS5-like element ISPssy family transposase [Replication, recombination and repair]
- PSPTO_4643: IS5-like element ISPssy family transposase [Replication, recombination and repair]
- PSPTO_4661: GNAT family N-acetyltransferase [Translation, ribosomal structure and biogenesis]
- PSPTO_4702: IS5-like element ISPssy family transposase [Replication, recombination and repair]
- PSPTO_4754: hypothetical protein
- PSPTO_4883: PepSY domain-containing protein [Function unknown]
- PSPTO_4971: IS5-like element ISPssy family transposase [Replication, recombination and repair]
- PSPTO_5209: hypothetical protein [Cell wall/membrane/envelope biogenesis]
- PSPTO_RS26910: tetratricopeptide repeat protein [Function unknown]
- PSPTO_RS27995: hypothetical protein [Function unknown]
- PSPTO_RS28000: hypothetical protein [Function unknown]
- PSPTO_RS28005: hypothetical protein [Cell wall/membrane/envelope biogenesis]
- PSPTO_5428: IS5-like element ISPssy family transposase [Replication, recombination and repair]
- PSPTO_5645: hypothetical protein
- PSPTO_5440: IS5-like element ISPssy family transposase [Replication, recombination and repair]
- PSPTO_5564: IS5-like element ISPssy family transposase [Replication, recombination and repair]
- PSPTO_5582: IS5-like element ISPssy family transposase [Replication, recombination and repair]
- PSPTOB0017: IS5 family transposase [Replication, recombination and repair]
